Organism: Homo sapiens
Source: Enrichr library Rummagene signatures
Set type: gene sets mined from supplementary tables of open-access papers
Resource: https://rummagene.com/

Labelled down (52):
- ACSF2 (acyl-CoA synthetase family member 2)
- ACSL1 (acyl-CoA synthetase long chain family member 1)
- ACSS2 (acyl-CoA synthetase short chain family member 2)
- ACSS3 (acyl-CoA synthetase short chain family member 3)
- BPHL (biphenyl hydrolase like)
- CA5A (carbonic anhydrase 5A)
- CMBL (carboxymethylenebutenolidase homolog)
- COCH (cochlin)
- COMTD1 (catechol-O-methyltransferase domain containing 1)
- COX5A (cytochrome c oxidase subunit 5A)
- CRIP2 (cysteine rich protein 2)
- CYP4V2 (cytochrome P450 family 4 subfamily V member 2)
- DDC (dopa decarboxylase)
- DLAT (dihydrolipoamide S-acetyltransferase)
- DMGDH (dimethylglycine dehydrogenase)
- ECI2 (enoyl-CoA delta isomerase 2)
- ETNPPL (ethanolamine-phosphate phospho-lyase)
- FAHD1 (FAH domain containing oxaloacetate decarboxylase 1)
- FAM185A (family with sequence similarity 185 member A)
- FDX1 (ferredoxin 1)
- GATB (glutamyl-tRNA amidotransferase subunit B)
- GATM (glycine amidinotransferase)
- GBE1 (1,4-alpha-glucan branching enzyme 1)
- GGACT (gamma-glutamylamine cyclotransferase)
- GRPEL1 (GrpE like 1, mitochondrial)
- GSTO1 (glutathione S-transferase omega 1)
- HIGD1A (HIG1 hypoxia inducible domain family member 1A)
- HSPA9 (heat shock protein family A (Hsp70) member 9)
- HSPD1 (heat shock protein family D (Hsp60) member 1)
- IDH3A (isocitrate dehydrogenase (NAD(+)) 3 catalytic subunit alpha)
- IL18 (interleukin 18)
- ISCU (iron-sulfur cluster assembly enzyme)
- LAP3 (leucine aminopeptidase 3)
- LDHA (lactate dehydrogenase A)
- LDHD (lactate dehydrogenase D)
- ME1 (malic enzyme 1)
- MIF (macrophage migration inhibitory factor)
- MIPEP (mitochondrial intermediate peptidase)
- MTHFD1L (methylenetetrahydrofolate dehydrogenase (NADP+ dependent) 1 like)
- MTTP (microsomal triglyceride transfer protein)
- NCOR2 (nuclear receptor corepressor 2)
- NDUFAF7 (NADH:ubiquinone oxidoreductase complex assembly factor 7)
- PC (pyruvate carboxylase)
- RAB3IP (RAB3A interacting protein)
- RMDN1 (regulator of microtubule dynamics 1)
- SLC16A1 (solute carrier family 16 member 1)
- SLC25A24 (solute carrier family 25 member 24)
- SLC25A25 (solute carrier family 25 member 25)
- SSBP1 (single stranded DNA binding protein 1)
- TRAP1 (TNF receptor associated protein 1)
- UGT1A1 (UDP glucuronosyltransferase family 1 member A1)
- VWA8 (von Willebrand factor A domain containing 8)

Gene list: PMC8566343-Table 5.Xlsx-S Notvsp down-Gene Name
Study: PMC8566343
